# tropisetron

Organism: Homo sapiens
Source: Probes & Drugs

Targets (8):
- CHRNA7 (cholinergic receptor nicotinic alpha 7 subunit): biochemical pActivity 7.04
- LMNA (lamin A/C): biochemical pActivity 5.95
- SMN1 (survival of motor neuron 1, telomeric): biochemical pActivity 7.7
- MTOR (mechanistic target of rapamycin kinase): cellular pActivity 5.3
- APEX1 (apurinic/apyrimidinic endodeoxyribonuclease 1): biochemical pActivity 4.4
- HTT (huntingtin): biochemical pActivity 4.5
- RECQL (RecQ like helicase): biochemical pActivity 4.45
- AMPC: biochemical pActivity 6.2
